Organism: Bos taurus
Source: Gene Ontology annotations
Aspect: molecular function
Evidence codes: IBA biological aspect of ancestor

Genes annotated directly (1):
- BNIP3 (BCL2 interacting protein 3): enables, IBA

GO term: mitochondrion autophagosome adaptor activity
The binding activity of a molecule that brings together a mitochondrial membrane and an autophagosome membrane during mitophagy.
Identifier: GO:0140580
Synonyms: mitophagy receptor
Parent terms: is a autophagosome-membrane adaptor activity
